# Wdr46

Organism: Mus musculus
Source: miEAA, miRTarBase mature

microRNAs (10):
mmu-miR-1187, mmu-miR-1198-5p, mmu-miR-466a-5p, mmu-miR-466d-5p, mmu-miR-466e-5p, mmu-miR-466i-5p, mmu-miR-466k, mmu-miR-466l-5p, mmu-miR-466p-5p, mmu-miR-511-3p
